mitotic actomyosin contractile ring maturation
Candida dubliniensis CD36, Gene Ontology annotations

The cellular process in which the mitotic contractile ring cytokinetic ring attains its fully functional state.

Identifier: GO:1902406
Parent terms: is a actomyosin contractile ring maturation; is a mitotic cell cycle process; part of mitotic cytokinesis
Aspect: biological process
Evidence codes: IEA electronic annotation

Genes annotated directly (1):
- CDC14 (phosphoprotein phosphatase): acts upstream of or within, IEA
